# nuclear envelope lumen

Organism: Mus musculus
Source: Gene Ontology annotations
Aspect: cellular component
Evidence codes: IDA direct assay; IEA electronic annotation; ISO sequence orthology; ISS sequence or structural similarity

The region between the two lipid bilayers of the nuclear envelope; 20-40 nm wide.

Genes annotated directly (14):
- Alox5 (arachidonate 5-lipoxygenase): located in, ISS; IEA; ISO
- App (amyloid beta precursor protein): located in, ISO
- Bche (butyrylcholinesterase): located in, IDA PMID:8651510
- Cacybp (calcyclin binding protein): located in, IDA PMID:11927578
- Ccar1 (cell division cycle and apoptosis regulator 1): located in, ISO; IEA
- Cd2ap (CD2-associated protein): is active in, IDA PMID:26546360
- Fam3b (FAM3 metabolism regulating signaling molecule B): located in, ISO PMID:11707072
- Igf2r (insulin-like growth factor 2 receptor): located in, IDA PMID:12729502
- Nradd (neurotrophin receptor associated death domain): located in, IDA PMID:15280425
- Plaat1 (phospholipase A and acyltransferase 1): located in, IDA PMID:10542256
- Ptges (prostaglandin E synthase): located in, IDA PMID:10869354
- Sorl1 (sortilin-related receptor, LDLR class A repeats-containing): located in, IDA PMID:18362153; IEA; ISO
- Tamalin (trafficking regulator and scaffold protein tamalin): located in, ISO PMID:11850456
- Tubb5 (tubulin, beta 5 class I): located in, IEA; ISO

Identifier: GO:0005641
Synonyms: nuclear intermembrane space; perinuclear space
Parent terms: is a organelle envelope lumen; part of nuclear envelope
